PPARD (peroxisome proliferator activated receptor delta)
Homo sapiens, ChEA3 tissue library, all tissues

Content: genes co-expressed with the factor in samples of this tissue

Co-expressed genes (300):
PLEKHM2, SBNO2, MINK1, NIBAN2, TICAM1, SIRPA, MGAT1, MAPKAPK2, CHMP4B, MYO9B, MMP14, TMEM259, OGFR, BCL3, GRINA, RAB35, LAMP1, TNIP1, GAK, TFE3, DNM2, PNPLA6, SPHK1, NCOR2, SDF4,
INF2, TMBIM1, PPP1R12C, LRP10, ARHGEF11, SCAF1, TRIP10, NUCB1, GAA, TMEM63B, CAPNS1, GRN, CTSZ, PFKFB3, TOM1, EHD1, FURIN, SRC, ZDHHC5, LASP1, PTPN23, TMEM127, ZNF865, USF2, STX4,
RAB5C, MAN2B1, PIP5K1C, CIC, METRNL, NFKB2, ANAPC2, MED15, CEBPB, REXO1, RAPGEF1, CLCN7, FAM20C, AMPD3, SKI, ABR, SEPTIN9, BCL9L, ARFGAP1, FLII, TPCN1, ZMIZ2, PLAUR, IER3, MVP,
SLC16A3, ABCD1, CENPB, ZSWIM8, CD81, ANXA11, RELB, CLPTM1, GRAMD1A, SBF1, SPSB1, SLC9A1, ZYX, PDXK, PXN, MICALL1, WDR1, TAOK2, MYH9, ACTN4, GNAI2, FBRS, ARHGEF2, ZC3H12A, CAMTA2,
PLXNB2, ERF, CD68, ATN1, ACTN1, KLF16, NACC1, EHBP1L1, TCIRG1, CD151, NDST1, TGFB1, CHPF2, ENG, CEP170B, AKT1S1, GIPC1, LRP1, UPF1, PHRF1, MAP7D1, ICAM1, TESK1, CTSD, TMEM184B,
TBC1D2, MYO1C, GNB2, RPS6KA4, LMF2, INTS1, MGAT4B, SZRD1, ARHGAP31, AP5Z1, EML3, FOSL2, PRKACA, UBTD1, SNX9, SIN3B, CDC42EP1, SLC39A13, MAP3K6, PDE4A, CTSB, RNH1, TLN1, DVL1, SLC15A3,
PI4K2A, MAFK, DNAJC5, SEC61A1, DAPK3, TNS3, ATXN7L3, TYMP, SORBS3, PHC2, SQOR, WDR81, SYMPK, SUPT6H, TTYH3, C1QC, PTPN1, ANKRD52, GPR84, MLLT6, CDC42BPB, MMP19, NINJ1, TPD52L2, ISY1-RAB43,
SH3BP5L, LENG8, TPM4, BAG6, ECM1, CLTB, INPPL1, TIMP2, AKT1, AGPAT3, IL4R, ZC3H7B, PPP1R18, KIFC3, ZNF710, TNFRSF1B, VPS37C, LMNA, RAB11FIP5, APH1A, DVL3, PLEKHO2, STK40, TRIM8, GSK3A,
VAC14, SLC39A7, SLC4A2, NBL1, MPRIP, SNX33, ARL8A, ARAP1, TSPAN4, RALGDS, EPN1, AP3D1, NECTIN2, CSF1R, KIF1C, PXDC1, PPP1R9B, RRBP1, PACS1, SNRNP70, XAB2, TMEM214, CNOT12, MAFG, RIPOR1,
NFE2L1, SYDE1, CLASRP, ATXN2L, RRAS, ITPKC, LILRB4, MGRN1, CRTC2, PSAP, GAS2L1, MMP9, MXD4, PKN1, ELL, FHIP2B, SRXN1, MLLT1, FCGRT, MAPK8IP3, MAP2K3, CDC37, CXCL16, IL1RN, PPP6R1,
PIM3, AGAP3, SERINC2, YKT6, CTDNEP1, TNK2, CAPN1, STAT6, IRAK2, DOT1L, TNFRSF14, MROH1, ARHGEF10L, NFIC, CAPN15, EFHD2, SQSTM1, SH3PXD2A, MOGS, TNFRSF1A, SLC43A2, SHB, ATP13A1, PGAP6, SMTN,
BTBD2, SMG5, KDM5C, SELENON, BCAR1, MTCH1, GPC1, ATP6V0C, TRIM25, TBC1D9B, NIPAL4, DGKQ, UNC93B1, RNF19B, UBE2Z, CTDSP1, IRAK1, ELF4, PPIF, VASP, HDAC7, FLNA, MIB2, ZFYVE28, WDTC1
